microRNA set: epithelial cell proliferation
Species: Mus musculus
Database: miEAA, miRPathDB GO Biological process mature

microRNAs (3):
mmu-miR-135a-5p, mmu-miR-135b-5p, mmu-miR-27a-5p
